# mitochondrial proton-transporting ATP synthase complex assembly

Organism: Aspergillus nidulans FGSC A4
Source: Gene Ontology annotations
Aspect: biological process
Evidence codes: IBA biological aspect of ancestor

The aggregation, arrangement and bonding together of a proton-transporting ATP synthase in the mitochondrial inner membrane.

Genes annotated directly: involved in, IBA (4):
ANIA_03758, ANIA_01230, ANIA_09062, atp23

Identifier: GO:0033615
Parent terms: is a mitochondrial respiratory chain complex assembly; is a proton-transporting ATP synthase complex assembly
